Organism: Drosophila melanogaster
Source: FlyBase phenotype annotations (phenotypic class, or the anatomical structure affected)

Genes whose perturbation gives this phenotype (2):
- Dr (Drop): Dr<Δ68> PMID:9486795
- numb (numb): numb<1> PMID:9428422

Phenotype: muscle cell of abdominal 6 lateral transverse muscle 4
Any muscle cell (FBbt:00005074) that is part of some abdominal 6 lateral transverse muscle 4 (FBbt:00058708).
Identifier: FBbt:00000904
Synonyms: A6 LT4 cell
Parent terms: is a muscle cell of A1-7 lateral transverse muscle 4; is a abdominal 6 lateral transverse muscle cell; part of abdominal 6 lateral transverse muscle 4
